Organism: Caenorhabditis elegans
Source: Gene Ontology annotations
Aspect: biological process
Evidence codes: IBA biological aspect of ancestor; IEA electronic annotation; IGI genetic interaction; IMP mutant phenotype

Genes annotated directly (44):
- par-5 (14-3-3 domain-containing protein;14-3-3-like protein 1): involved in, IMP PMID:11784094
- ced-12 (Cell death abnormality protein 12): involved in, IGI with ced-5 PMID:20126385
- gpb-1 (Guanine nucleotide-binding protein subunit beta-1;WD_REPEATS_REGION domain-containing protein): involved in, IMP PMID:8752216
- npp-3 (Nuclear Pore complex Protein): involved in, IMP PMID:16325795
- wrm-1 (Armadillo repeat-containing protein wrm-1): involved in, IGI with hmp-2 PMID:20126385; IGI with hmp-2, bar-1 PMID:20126385; IMP PMID:20126385
- mel-26 (Protein maternal effect lethal 26;Protein roadkill): involved in, IGI with ppfr-1 PMID:19087961; IMP PMID:19087961
- ags-3 (Activator of G protein signaling;TPR_REGION domain-containing protein;Tetratricopeptide repeat protein 28): involved in, IBA
- dsh-2 (DiSHevelled related): involved in, IGI with mes-1, mig-5 PMID:12110172; IGI with mig-5, src-1 PMID:12110172; IEA
- dnc-2 (putative dynactin subunit 2): involved in, IMP PMID:9778526
- R07E4.1 (Fibronectin type-III domain-containing protein): involved in, IBA
- bar-1 (Beta-catenin/armadillo-related protein 1): involved in, IGI with hmp-2 PMID:20126385; IGI with hmp-2, wrm-1 PMID:20126385
- ubxn-2 (SEP domain-containing protein;UBX domain-containing protein;UBX domain-containing protein 2): involved in, IMP PMID:23649807; IBA
- let-99 (Protein let-99): involved in, IMP PMID:9477332
- hmp-2 (Armadillo/beta-catenin-like repeat protein;Beta-catenin-like protein hmp-2): involved in, IGI with wrm-1 PMID:20126385; IGI with wrm-1, bar-1 PMID:20126385; IGI with bar-1 PMID:20126385
- hmr-1 (Cadherin-related hmr-1): involved in, IGI with sax-7 PMID:20515680; IMP PMID:20515680
- cdc-42 (Cell division control protein 42 homolog): involved in, IMP PMID:11412997
- mig-14 (Protein wntless homolog): involved in, IMP PMID:9288749
- npp-1 (Nucleoporin Nup54 alpha-helical domain-containing protein): involved in, IGI with par-3 PMID:16325795; IMP PMID:16325795
- skr-2 (Skp1-related protein): involved in, IMP PMID:11864567
- mom-5 (Protein mom-5): involved in, IGI with ced-5 PMID:20126385; IGI with ced-6 PMID:20126385; IGI with ced-7 PMID:20126385; IGI with ced-10 PMID:20126385; 2 more
- src-1 (Tyrosine protein-kinase src-1): involved in, IMP (occurs in EMS) PMID:12110172; IGI with dsh-2 PMID:15572126; IMP PMID:15572126
- mls-2 (Homeobox protein mls-2): involved in, IMP PMID:16107479
- dsh-1 (DiSHevelled related): involved in, IEA
- ced-6 (Cell death protein 6): involved in, IGI with mom-5 PMID:20126385
- npp-11 (Nsp1_C domain-containing protein): involved in, IMP PMID:16325795
- gad-1 (Gastrulation defective protein 1): involved in, IMP PMID:9659931
- mig-5 (Segment polarity protein dishevelled homolog mig-5): involved in, IGI with dsh-2, src-1 PMID:12110172; IMP PMID:16899238; IEA
- par-3 (PDZ domain-containing protein;Partitioning defective protein 3): involved in, IMP PMID:7713417
- npp-13 (Nuclear pore protein): involved in, IMP PMID:16325795
- ppfr-1 (Serine/threonine-protein phosphatase 4 regulatory subunit 1): involved in, IGI with mel-26 PMID:19087961
- ced-10 (Ras-related protein ced-10): involved in, IGI with mom-5 PMID:20126385; IMP PMID:20126385
- lis-1 (Lissencephaly-1 homolog): involved in, IMP PMID:15331665; IEA
- tba-2 (Tubulin alpha-2 chain): involved in, IGI with tba-1 PMID:15083533
- ooc-3 (Chloride channel CLIC-like protein 1): involved in, IMP PMID:10769231
- npp-4 (Nucleoporin p58/p45): involved in, IMP PMID:16325795
- ced-1 (Cell death abnormality protein 1): involved in, IGI with mom-5 PMID:20126385
- mom-2 (Protein mom-2): involved in, IGI with egl-20 PMID:20126385; IMP PMID:20126385; IGI with mom-1 PMID:9288749; IMP PMID:9288749; 1 more
- gpa-16 (Guanine nucleotide-binding protein alpha-16 subunit): involved in, IMP PMID:14534142
- egl-20 (Protein Wnt): involved in, IGI with mom-2 PMID:20126385
- gsk-3 (Glycogen synthase kinase-3): involved in, IMP PMID:20126385
- nud-2 (Protein nud-2): involved in, IBA
- tba-1 (Tubulin alpha chain): involved in, IGI with tba-2 PMID:15083533
- ced-7 (ABC transporter ced-7;ABC transporter domain-containing protein): involved in, IGI with mom-5 PMID:20126385
- dnc-1 (Dynactin subunit 1;Dynein associated protein domain-containing protein): involved in, IMP PMID:9778526; IBA

GO term: establishment of mitotic spindle orientation
A cell cycle process that sets the alignment of mitotic spindle relative to other cellular structures.
Identifier: GO:0000132
Synonyms: establishment of spindle orientation involved in mitotic cell cycle; mitotic spindle orientation; orienting of mitotic spindle
Parent terms: is a establishment of mitotic spindle localization; is a establishment of spindle orientation
